phytol metabolic process
Mus musculus, Gene Ontology annotations

The chemical reactions and pathways involving phytol, (2E,7R,11R)-3,7,11,15-tetramethylhexadec-2-en-1-ol.

Identifier: GO:0033306
Synonyms: phytol metabolism
Parent terms: is a diterpenoid metabolic process; is a primary alcohol metabolic process; is a fatty alcohol metabolic process
Aspect: biological process
Evidence codes: IBA biological aspect of ancestor; IDA direct assay; IEA electronic annotation; ISO sequence orthology

Genes annotated directly (2):
- Aldh3a2 (aldehyde dehydrogenase family 3, subfamily A2): involved in, IDA PMID:17510064; IEA; ISO
- Pecr (peroxisomal trans-2-enoyl-CoA reductase): involved in, IBA; IEA; ISO
